Lifr
Mus musculus, miEAA, miRTarBase mature

microRNAs (23):
- mmu-miR-1187
- mmu-miR-1198-5p
- mmu-miR-128-3p
- mmu-miR-144-3p
- mmu-miR-27a-3p
- mmu-miR-27b-3p
- mmu-miR-3097-3p
- mmu-miR-329-3p
- mmu-miR-362-3p
- mmu-miR-431-5p
- mmu-miR-466a-5p
- mmu-miR-466d-5p
- mmu-miR-466e-5p
- mmu-miR-466i-5p
- mmu-miR-466k
- mmu-miR-466l-5p
- mmu-miR-466p-5p
- mmu-miR-5099
- mmu-miR-511-3p
- mmu-miR-669e-5p
- mmu-miR-673-5p
- mmu-miR-713
- mmu-miR-717
